Organism: Mus musculus
Source: Gene Ontology annotations
Aspect: biological process
Evidence codes: IDA direct assay; IEA electronic annotation; IEP expression pattern; IMP mutant phenotype; ISO sequence orthology; ISS sequence or structural similarity

Genes annotated directly (22):
- Asb2 (ankyrin repeat and SOCS box-containing 2): acts upstream of or within, IMP PMID:19300455
- Ddx17 (DEAD box helicase 17): involved in, IMP PMID:24910439; IEA
- Ddx43 (DEAD box helicase 43): involved in, IEA
- Ddx5 (DEAD box helicase 5): involved in, IMP PMID:24910439; IEA
- Fgf6 (fibroblast growth factor 6): acts upstream of or within, IDA PMID:8223280
- Hinfp (histone H4 transcription factor): involved in, ISS; IEA; ISO
- Igf1 (insulin-like growth factor 1): involved in, IEA; ISO
- Igfn1 (immunoglobulin-like and fibronectin type III domain containing 1): acts upstream of or within, IMP PMID:28665998
- Itgb1 (integrin beta 1 (fibronectin receptor beta)): involved in, ISS
- Lgals1 (lectin, galactose binding, soluble 1): acts upstream of or within, IDA PMID:11839787
- Maml1 (mastermind like transcriptional coactivator 1): involved in, IEP PMID:16510869
- Mapk12 (mitogen-activated protein kinase 12): involved in, IEA; ISO
- Mbnl1 (muscleblind like splicing regulator 1): involved in, IDA PMID:10970838
- Mir351 (microRNA 351): involved in, IDA PMID:30216112; IMP PMID:30216112
- Mir664 (microRNA 664): acts upstream of or within negative effect, IDA PMID:30323063
- Myod1: acts upstream of or within, IDA (results in acquisition of features of fibroblast) PMID:12037571; IDA PMID:12486129
- Nol3 (nucleolar protein 3 (apoptosis repressor with CARD domain)): involved in, ISO
- Plec (plectin): involved in, IMP PMID:25447312
- Plekhm3 (pleckstrin homology and RUN domain containing M3): involved in, IDA PMID:19028694
- Plg (plasminogen): acts upstream of or within, IMP PMID:11929773
- Rb1 (RB transcriptional corepressor 1): involved in, ISS; IEA; ISO
- Shh (sonic hedgehog signaling molecule): acts upstream of or within, IDA PMID:15238161

Further genes annotated to more specific terms (21):
- T (brachyury, T-box transcription factor T)
- Rbpj (recombination signal binding protein for immunoglobulin kappa J region)
- Sox15 (SRY (sex determining region Y)-box 15)
- Pitx1 (paired-like homeodomain transcription factor 1)
- Tcf7l2 (transcription factor 7 like 2, T cell specific, HMG box)
- Isl1 (ISL1 transcription factor, LIM/homeodomain)
- Srf (serum response factor)
- Grem1 (gremlin 1, DAN family BMP antagonist)
- Tbx2 (T-box 2)
- Dicer1 (dicer 1, ribonuclease type III)
- Nrg1 (neuregulin 1)
- Wnt10b (WNT family member 10B)
- Mapk14 (mitogen-activated protein kinase 14)
- Megf10 (multiple EGF-like-domains 10)
- Xirp1 (xin actin-binding repeat containing 1)
- Sdc1 (syndecan 1)
- Notch1 (notch 1)
- Rest (RE1-silencing transcription factor)
- Mir489 (microRNA 489)
- Myocd (myocardin)
- Epas1 (endothelial PAS domain protein 1)

GO term: myoblast differentiation
The process in which a relatively unspecialized cell acquires specialized features of a myoblast. A myoblast is a mononucleate cell type that, by fusion with other myoblasts, gives rise to the myotubes that eventually develop into striated muscle fibers.
Identifier: GO:0045445
Synonyms: myoblast cell differentiation
Parent terms: is a cell differentiation; part of muscle structure development
Child terms with annotated genes: myoblast differentiation involved in skeletal muscle regeneration (5); myoblast fate commitment (4); myoblast development (3); cardiac muscle cell myoblast differentiation (10)
